negative regulation of phenotypic switching
Rattus norvegicus, Gene Ontology annotations

Any process that stops, prevents or reduces the frequency, rate or extent of phenotypic switching.

Identifier: GO:1900240
Synonyms: down regulation of phenotypic switching; down-regulation of phenotypic switching; downregulation of phenotypic switching
Parent terms: is a negative regulation of cellular process; is a regulation of phenotypic switching
Regulates: negatively regulates phenotypic switching
Aspect: biological process
Evidence codes: IMP mutant phenotype; ISO sequence orthology

Genes annotated directly (2):
- Dnmt1 (DNA methyltransferase 1): involved in, ISO
- Fgf9 (fibroblast growth factor 9): involved in, IMP PMID:28259995
